# Thanatophoric dysplasia type 1

Organism: Homo sapiens
Source: Enrichr library Rare Diseases GeneRIF Gene Lists
Set type: genes associated with a disease
Resource: https://www.ncbi.nlm.nih.gov/gene/about-generif

Genes (9):
PLCG1 IHH COL2A1 CDKN1A FGFR3 NPPC PTH1R FGF3 STAT1
